Organism: Arabidopsis thaliana
Source: Gene Ontology annotations
Aspect: molecular function
Evidence codes: IEA electronic annotation

Genes annotated directly (1):
- PYRD (pyrimidine d): enables, IEA

GO term: dihydroorotate dehydrogenase (quinone) activity
(S)-dihydroorotate + a quinone = orotate + a quinol.
Identifier: GO:0106430
Parent terms: is a dihydroorotate dehydrogenase activity; is a oxidoreductase activity, acting on the CH-CH group of donors, quinone or related compound as acceptor
